2-acylglycerophosphocholine O-acyltransferase activity
Macaca mulatta, Gene Ontology annotations

Catalysis of the reaction: 2-acyl-sn-glycero-3-phosphocholine + acyl-CoA = 1,2-diacyl-sn-glycero-3-phosphocholine + CoA.

Identifier: GO:0047190
Parent terms: is a acyltransferase activity, transferring groups other than amino-acyl groups
Aspect: molecular function
Evidence codes: IEA electronic annotation

Genes annotated directly (2):
- LPCAT4 (lysophosphatidylcholine acyltransferase 4): enables, IEA
- LPGAT1 (lysophosphatidylglycerol acyltransferase 1): enables, IEA
